Organism: Sus scrofa
Source: Gene Ontology annotations
Aspect: biological process
Evidence codes: IEA electronic annotation

Genes annotated directly (1):
- TPCN2 (two pore segment channel 2): involved in, IEA

GO term: endosome to lysosome transport of low-density lipoprotein particle
The directed movement of low-density lipoprotein particle from endosomes to lysosomes.
Identifier: GO:0090117
Synonyms: endosome to lysosome transport of LDL
Parent terms: is a endosome to lysosome transport; is a vesicle-mediated cholesterol transport
